Relations of Homo sapiens FAM200A in curated interaction databases, through Pathway Commons

FAM200A interacts with APP (BioGRID) [PMID 21832049]; CIT (BioGRID) [PMID 31586073]; FAM200B (BioGRID) [PMID 33961781]; KIF14 (BioGRID) [PMID 31586073]; KIF20A (BioGRID) [PMID 31586073]; PRC1 (BioGRID) [PMID 31586073]; RBM39 (IntAct/BioGRID) [PMID 25416956]; RGL3 (IntAct/BioGRID) [PMID 32296183]; SNX1 (BioGRID) [PMID 33961781]; SUMO1P1 (IntAct/BioGRID) [PMID 25416956].